Organism: Homo sapiens
Source: Enrichr library lncHUB lncRNA Co-Expression
Set type: genes whose expression correlates most with the named gene across public RNA-seq samples
Resource: https://amp.pharm.mssm.edu/lnchub/

Genes (100):
- LRRC37A (leucine rich repeat containing 37A)
- ADGRE2 (adhesion G protein-coupled receptor E2)
- NAIP (NLR family apoptosis inhibitory protein)
- OR2L3 (olfactory receptor family 2 subfamily L member 3)
- RAB37 (RAB37, member RAS oncogene family)
- NPIPB9 (nuclear pore complex interacting protein family member B9)
- IKZF1 (IKAROS family zinc finger 1)
- ZMYM6 (zinc finger MYM-type containing 6)
- ZNF169 (zinc finger protein 169)
- SPDYE21 (speedy/RINGO cell cycle regulator family member E21)
- FAM186B (family with sequence similarity 186 member B)
- NUTM2G (NUT family member 2G)
- CNTRL (centriolin)
- EBLN2 (endogenous Bornavirus like nucleoprotein 2)
- MPL (MPL proto-oncogene, thrombopoietin receptor)
- DOCK8 (dedicator of cytokinesis 8)
- NCKAP1L (NCK associated protein 1 like)
- USP15 (ubiquitin specific peptidase 15)
- OGT (O-linked N-acetylglucosamine (GlcNAc) transferase)
- CIITA (class II major histocompatibility complex transactivator)
- INPP5D (inositol polyphosphate-5-phosphatase D)
- DOCK2 (dedicator of cytokinesis 2)
- MYO1F (myosin IF)
- LINGO3 (leucine rich repeat and Ig domain containing 3)
- ZNF70 (zinc finger protein 70)
- NPIPB8 (nuclear pore complex interacting protein family member B8)
- RIPOR2 (RHO family interacting cell polarization regulator 2)
- RASGRP4 (RAS guanyl releasing protein 4)
- TSSK4 (testis specific serine kinase 4)
- TMEM106A (transmembrane protein 106A)
- GAPT (GRB2 binding adaptor protein, transmembrane)
- IRAK3 (interleukin 1 receptor associated kinase 3)
- SPDYE2B (speedy/RINGO cell cycle regulator family member E2B)
- MPIG6B (megakaryocyte and platelet inhibitory receptor G6b)
- SPDYE9 (speedy/RINGO cell cycle regulator family member E9)
- PTPRC (protein tyrosine phosphatase receptor type C)
- CCDC200 (coiled-coil domain containing 200)
- OR2L5 (olfactory receptor family 2 subfamily L member 5)
- ZNF852 (zinc finger protein 852)
- SIRPB2 (signal regulatory protein beta 2)
- ITGA4 (integrin subunit alpha 4)
- KMT2A (lysine methyltransferase 2A)
- ARRDC5 (arrestin domain containing 5)
- TMEM71 (transmembrane protein 71)
- ARL17A (ARF like GTPase 17A)
- GAB3 (GRB2 associated binding protein 3)
- S100Z (S100 calcium binding protein Z)
- HACD4 (3-hydroxyacyl-CoA dehydratase 4)
- HEMGN (hemogen)
- SPN (sialophorin)
- ZEB2 (zinc finger E-box binding homeobox 2)
- RGS18 (regulator of G protein signaling 18)
- CELF2 (CUGBP Elav-like family member 2)
- NPIPB5 (nuclear pore complex interacting protein family member B5)
- C11orf21 (chromosome 11 open reading frame 21)
- ANKRD44 (ankyrin repeat domain 44)
- FMNL1 (formin like 1)
- SPDYE1 (speedy/RINGO cell cycle regulator family member E1)
- KMT2D (lysine methyltransferase 2D)
- GOLGA8K (golgin A8 family member K)
- CD84 (CD84 molecule)
- MACROH2A1 (macroH2A.1 histone)
- RASGRP2 (RAS guanyl releasing protein 2)
- SPDYE2 (speedy/RINGO cell cycle regulator family member E2)
- TNRC6B (trinucleotide repeat containing adaptor 6B)
- ATP8B4 (ATPase phospholipid transporting 8B4 (putative))
- FLI1 (Fli-1 proto-oncogene, ETS transcription factor)
- AGO3 (argonaute RISC catalytic component 3)
- TEX52 (testis expressed 52)
- PLCB2 (phospholipase C beta 2)
- SPDYE6 (speedy/RINGO cell cycle regulator family member E6)
- OR2L2 (olfactory receptor family 2 subfamily L member 2)
- SYNE3 (spectrin repeat containing nuclear envelope family member 3)
- SPDYE8 (speedy/RINGO cell cycle regulator family member E8)
- TET2 (tet methylcytosine dioxygenase 2)
- ATG16L2 (autophagy related 16 like 2)
- TEC (tec protein tyrosine kinase)
- CARD8 (caspase recruitment domain family member 8)
- CLEC12A (C-type lectin domain family 12 member A)
- FAM117A (family with sequence similarity 117 member A)
- ATP6V0A2 (ATPase H+ transporting V0 subunit a2)
- CSF3R (colony stimulating factor 3 receptor)
- EVI2B (ecotropic viral integration site 2B)
- TAS2R10 (taste 2 receptor member 10)
- MPHOSPH9 (M-phase phosphoprotein 9)
- NKTR (natural killer cell triggering receptor)
- SPDYE5 (speedy/RINGO cell cycle regulator family member E5)
- NFE2 (nuclear factor, erythroid 2)
- DNAH1 (dynein axonemal heavy chain 1)
- AGO4 (argonaute RISC component 4)
- LYL1 (LYL1 basic helix-loop-helix family member)
- OR2AK2 (olfactory receptor family 2 subfamily AK member 2)
- WDFY2 (WD repeat and FYVE domain containing 2)
- PRKCB (protein kinase C beta)
- LRRC37A2 (leucine rich repeat containing 37 member A2)
- BIN2 (bridging integrator 2)
- BTBD18 (BTB domain containing 18)
- PIK3CG (phosphatidylinositol-4,5-bisphosphate 3-kinase catalytic subunit gamma)
- P2RX1 (purinergic receptor P2X 1)
- TSPAN32 (tetraspanin 32)

Gene set: LINC02284
